obsolete peptidyl-pyrromethane cofactor linkage
Candida tropicalis MYA-3404, Gene Ontology annotations

OBSOLETE. The covalent binding of a pyrromethane (dipyrrin) cofactor to protein via the sulfur atom of cysteine forming dipyrrolylmethanemethyl-L-cysteine.

Identifier: GO:0018160
Synonyms: peptidyl-pyrromethane cofactor linkage via dipyrrolylmethanemethyl-L-cysteine
Aspect: biological process
Evidence codes: IEA electronic annotation

Genes annotated directly (1):
- HEM3 (hydroxymethylbilane synthase): acts upstream of or within, IEA
